Structure: pituitary gland (part 3 of 5)
Species: Mus musculus
Database: Alliance of Genome Resources curated wild-type expression
Identifier: EMAPA:35998
Parent terms: is a endocrine gland; part of diencephalon
Child terms with annotated genes: adenohypophysis (369); neurohypophysis (135)
Aspect: anatomical structure

Genes expressed here, continued:
- Guk1: (TS22, RNA in situ) PMID:14681479
- Spata2: (TS28, knock-in reporter) PMID:24194600
- Ap2m1: (TS22, RNA in situ) PMID:14681479
- Nudt21: (TS22, RNA in situ) PMID:14681479
- Fzd8: (TS22, RT-PCR) PMID:18351662; (TS20, RT-PCR) PMID:18351662; 1 more
- Srd5a3: (TS28, knock-in reporter) PMID:24194600
- Fhl1 (four and a half LIM domains 1): (TS22, RNA in situ) PMID:14681479
- Rimklb: (TS28, knock-in reporter) PMID:24194600
- Rpsa: (TS28, RT-PCR)
- Pde6d: (TS22, RNA in situ) PMID:14681479
- Plxnb2: (TS22, RNA in situ) PMID:14681479
- Apobec3: (TS22, RNA in situ) PMID:14681479
- Cxcl12: (TS22, RNA in situ) PMID:14681479; (TS28, RT-PCR)
- Rab27b: (TS28, knock-in reporter) PMID:24194600
- Fndc3b: (TS28, knock-in reporter) PMID:24194600
- Kdm1b: (TS22, RNA in situ) PMID:14681479
- Slc6a12 (solute carrier family 6 (neurotransmitter transporter, betaine/GABA), member 12): (TS28, RT-PCR)
- Apba2: (TS22, RNA in situ) PMID:14681479
- Ncoa1: (TS28, knock-in reporter) PMID:24194600
- Prelp: (TS28, knock-in reporter) PMID:24194600
- Tll2: (TS23, RNA in situ) PMID:21267068
- Man2b1: (TS22, RNA in situ) PMID:14681479
- Pnoc: (TS28, RT-PCR)
- Isl1: (TS28, RT-PCR) PMID:31558700; (TS22, RNA in situ) PMID:14681479; 1 more
- Mapk6: (TS22, RNA in situ) PMID:14681479
- Chd7: (TS20, RNA in situ) PMID:30277262; (TS20, knock-in reporter) PMID:17334657; 2 more
- Rida: (TS28, RT-PCR)
- Pkd2 (polycystin 2, transient receptor potential cation channel): (TS28, immunohistochemistry) PMID:10409293
- Rpp14: (TS22, RNA in situ) PMID:14681479
- Aard: (TS28, knock-in reporter) PMID:24194600
- Lgals3bp: (TS28, RT-PCR)
- Dpf2: (TS22, RNA in situ) PMID:14681479
- Pcx: (TS22, RNA in situ) PMID:14681479
- Kpna4: (TS22, RNA in situ) PMID:14681479
- Epb41l1: (TS28, knock-in reporter) PMID:24194600
- Hif1a: (TS21, RNA in situ) PMID:9545558
- Tcaim: (TS28, knock-in reporter) PMID:24194600
- F7: (TS28, RT-PCR)
- Abca3: (TS28, knock-in reporter) PMID:24194600
- Nsf: (TS28, knock-in reporter) PMID:24194600
- Ipo8: (TS28, knock-in reporter) PMID:24194600
- Ar: (TS26, RNA in situ) PMID:9533962
- Klf9: (TS28, knock-in reporter) PMID:24194600
- Htr2b: (TS28, RT-PCR)
- Slc18a1: (TS28, RT-PCR)
- Esrrg: (TS28, RT-PCR)
- Gcdh: (TS28, RT-PCR)
- Ptger1 (prostaglandin E receptor 1 (subtype EP1)): (TS28, RT-PCR)
- Lcor: (TS25, RNA in situ) PMID:17392792; (TS28, RNA in situ) PMID:17392792
- Eif4h: (TS28, knock-in reporter) PMID:24194600
- Sik1 (salt inducible kinase 1): (TS28, knock-in reporter) PMID:24194600
- Hs6st1: (TS22, RNA in situ) PMID:14681479
- Phyh: (TS22, RNA in situ) PMID:14681479
- Mtmr6: (TS22, RNA in situ) PMID:14681479
- Rrm2: (TS22, RNA in situ) PMID:14681479
- Hsph1: (TS28, RT-PCR)
- Tgfbr2: (TS21, immunohistochemistry) PMID:9879710; (TS22, immunohistochemistry) PMID:9879710; 1 more
- Insm1: (TS25, western) PMID:24227653; (TS21, knock-in reporter) PMID:24227653; 4 more
- Grb7: (TS22, immunohistochemistry) PMID:39343875; (TS23, RNA in situ) PMID:21267068
- Tcf4: (TS23, RNA in situ) PMID:21267068; (TS22, RNA in situ) PMID:14681479
- Fnta: (TS28, knock-in reporter) PMID:24194600; (TS28, RT-PCR)
- Eef1a2: (TS28, RT-PCR)
- Brwd1: (TS22, RNA in situ) PMID:14681479
- Cacna2d1: (TS23, RNA in situ) PMID:21267068
- M6pr: (TS25, RNA in situ) PMID:1319896
- Gabrp: (TS28, RT-PCR)
- Htr1b (5-hydroxytryptamine (serotonin) receptor 1B): (TS28, RT-PCR)
- Steap2 (six transmembrane epithelial antigen of prostate 2): (TS28, knock-in reporter) PMID:24194600
- Alg11: (TS28, knock-in reporter) PMID:24194600
- Nrxn1: (TS28, knock-in reporter) PMID:24194600
- Rab35 (RAB35, member RAS oncogene family): (TS28, knock-in reporter) PMID:24194600
- Gbp2: (TS22, RNA in situ) PMID:14681479
- Slc7a8: (TS28, RT-PCR)
- Slc19a1 (solute carrier family 19 (folate transporter), member 1): (TS22, RNA in situ) PMID:14681479
- Faim2: (TS28, RT-PCR)
- Prnp: (TS24, RNA in situ) PMID:1353438
- Nid2: (TS28, knock-in reporter) PMID:24194600
- Cftr: (TS28, RT-PCR)
- Mir7-2: (TS23, RNA in situ) PMID:21267068; (TS28, northern) PMID:29887379; 1 more
- Mboat7: (TS28, knock-in reporter) PMID:24194600
- Pdzd8: (TS28, knock-in reporter) PMID:24194600
- Odc1: (TS28, knock-in reporter) PMID:24194600; (TS22, RNA in situ) PMID:14681479
- Ccr1l1 (C-C motif chemokine receptor 1 like 1): (TS28, RT-PCR)
- Slc27a2: (TS23, RNA in situ) PMID:21267068
- Map3k2: (TS22, RNA in situ) PMID:14681479
- Hap1: (TS23, RNA in situ) PMID:21267068; (TS22, RNA in situ) PMID:14681479; 1 more
- Get1: (TS28, knock-in reporter) PMID:24194600
- Cdkn1b: (TS28, RT-PCR) PMID:22154697
- Htr5b: (TS28, RT-PCR)
- Cdx2: (TS28, RT-PCR)
- Lix1: (TS22, RNA in situ) PMID:14681479
- Bcl2l1: (TS28, RT-PCR)
- Pip5k1c: (TS28, knock-in reporter) PMID:24194600
- Parpbp: (TS28, knock-in reporter) PMID:24194600
- Klrg1: (TS27, RT-PCR) PMID:16384867
- Rps6ka3: (TS25, RNA in situ) PMID:12711546
- Aldh9a1: (TS22, RNA in situ) PMID:14681479
- Myl6: (TS28, RT-PCR)
- Slc38a10: (TS22, RNA in situ) PMID:14681479
- Nfil3: (TS28, knock-in reporter) PMID:24194600
- Vezt: (TS28, knock-in reporter) PMID:24194600
- Ptms: (TS28, knock-in reporter) PMID:24194600
- Rnf112: (TS28, knock-in reporter) PMID:24194600
- Map4k3 (mitogen-activated protein kinase kinase kinase kinase 3): (TS22, RNA in situ) PMID:14681479
- Scd2: (TS22, RNA in situ) PMID:14681479
- Kif21a: (TS28, knock-in reporter) PMID:24194600
- Zfp423: (TS22, RNA in situ) PMID:14681479; (TS22, RNA in situ) PMID:17953485
- Pml: (TS28, RT-PCR)
- E2f3: (TS22, RNA in situ) PMID:14681479
- Gmps: (TS22, RNA in situ) PMID:14681479
- Sdhd (succinate dehydrogenase complex, subunit D, integral membrane protein): (TS22, RNA in situ) PMID:17626619; (TS22, RNA in situ) PMID:14681479
- Tnks2: (TS28, knock-in reporter) PMID:24194600
- Cd7 (CD7 antigen): (TS28, RT-PCR)
- Map2k1: (TS22, RNA in situ) PMID:14681479
- Entpd1: (TS22, RNA in situ) PMID:14681479
- Ptbp1: (TS24, knock-in reporter) PMID:21423341; (TS20, knock-in reporter) PMID:21423341
- Pla2g2c: (TS28, RT-PCR)
- Kcnj11: (TS28, knock-in reporter) PMID:24194600
- Chrnb2: (TS22, RNA in situ) PMID:14681479; (TS28, knock-in reporter) PMID:24194600
- Gabra4 (gamma-aminobutyric acid type A receptor subunit alpha 4): (TS28, RT-PCR)
- Tank: (TS28, RT-PCR)
- Il33: (TS28, knock-in reporter) PMID:24194600
- Aass: (TS22, RNA in situ) PMID:14681479; (TS28, RT-PCR) PMID:11163791
- Bcl6: (TS28, RT-PCR)
- Tomm70a: (TS22, RNA in situ) PMID:14681479
- Mrm3: (TS28, knock-in reporter) PMID:24194600
- Mir205hg: (TS28, RNA in situ) PMID:30982661; (TS28, RT-PCR) PMID:30982661
- Adora2a: (TS28, RT-PCR)
- Abcc4 (ATP-binding cassette, sub-family C member 4): (TS22, RNA in situ) PMID:14681479
- Rexo2: (TS28, knock-in reporter) PMID:24194600
- Arih2: (TS28, knock-in reporter) PMID:24194600
- Akr1b1: (TS22, RNA in situ) PMID:14681479
- Chrna2: (TS28, RT-PCR)
- Kdr: (TS28, RT-PCR)
- Ppt1: (TS22, RNA in situ) PMID:14681479
- Egr1: (TS27, RNA in situ) PMID:16384867; (TS27, RT-PCR) PMID:16384867; 1 more
- Adamts15: (TS28, knock-in reporter) PMID:24194600
- Eef1akmt2: (TS28, knock-in reporter) PMID:24194600
- Cdh2: (TS22, RNA in situ) PMID:14681479; (TS23, RNA in situ) PMID:21267068
- Dars1: (TS22, RNA in situ) PMID:14681479
- Kcnj6: (TS28, RT-PCR); (TS22, RNA in situ) PMID:14681479; 1 more
- Cd164: (TS23, RNA in situ) PMID:21267068
- Tnfrsf8: (TS28, RT-PCR)
- Mrpl51: (TS28, knock-in reporter) PMID:24194600
- Fbln7: (TS28, knock-in reporter) PMID:24194600
- Ybx1: (TS21, immunohistochemistry) PMID:17082189
- Cdh19: (TS22, RNA in situ) PMID:14681479
- Cyp2u1: (TS28, knock-in reporter) PMID:24194600
- Zfp119a: (TS28, knock-in reporter) PMID:24194600
- Slc22a15: (TS22, RNA in situ) PMID:14681479
- Gfra4: (TS28, RT-PCR) PMID:10860579
- Dpm3: (TS28, knock-in reporter) PMID:24194600
- Dnajb9: (TS22, RNA in situ) PMID:14681479
- Bcl7b: (TS28, knock-in reporter) PMID:24194600
- Grk3: (TS23, RNA in situ) PMID:21267068
- Zfp24: (TS23, RNA in situ) PMID:18096443; (TS24, RNA in situ) PMID:18096443; 2 more
- Gstt1: (TS22, RNA in situ) PMID:14681479
- Acsm2 (acyl-CoA synthetase medium-chain family member 2): (TS28, knock-in reporter) PMID:24194600
- Epb41l4b (erythrocyte membrane protein band 4.1 like 4b): (TS28, knock-in reporter) PMID:24194600
- Bid: (TS28, RT-PCR)
- Myf5: (TS28, RT-PCR)
- Jund: (TS28, RT-PCR)
- Ccr2: (TS28, RT-PCR)
- Npepps: (TS22, RNA in situ) PMID:14681479
- Snx12: (TS28, western) PMID:22109349
- Cacna1c: (TS28, RT-PCR); (TS28, knock-in reporter)
- Atp8a1: (TS28, RT-PCR)
- Isca1: (TS28, knock-in reporter) PMID:24194600
- Ssbp2: (TS28, knock-in reporter) PMID:24194600
- Dbn1: (TS28, knock-in reporter) PMID:24194600
- Ryk: (TS28, RT-PCR); (TS22, RNA in situ) PMID:14681479
- Tiprl: (TS28, knock-in reporter) PMID:24194600
- Mfsd8: (TS28, knock-in reporter) PMID:24194600
- Kcnj12: (TS28, RT-PCR)
- Exosc8: (TS28, knock-in reporter) PMID:24194600
- Plcl2: (TS22, RNA in situ) PMID:14681479
- Hmga1b: (TS23, RNA in situ) PMID:21267068
- Mir7-1: (TS23, RNA in situ) PMID:21267068; (TS28, RT-PCR) PMID:30982661; 1 more
- Crabp1 (cellular retinoic acid binding protein I): (TS20, RNA in situ) PMID:1966045
- Smc4: (TS22, RNA in situ) PMID:14681479
- Slc11a1 (solute carrier family 11 (proton-coupled divalent metal ion transporters), member 1): (TS28, RT-PCR)
- Os9: (TS22, RNA in situ) PMID:14681479
- Atn1: (TS28, knock-in reporter) PMID:24194600
- Actr10: (TS22, RNA in situ) PMID:14681479
- Ets1: (TS22, RNA in situ) PMID:14681479
- Gpr83: (TS28, RT-PCR)
- Tyms: (TS28, knock-in reporter) PMID:24194600; (TS22, RNA in situ) PMID:14681479
- Mrgpre: (TS28, knock-in reporter) PMID:24194600
- Oprk1: (TS28, RT-PCR)
- Kmt2e: (TS22, RNA in situ) PMID:14681479
- Slc5a6: (TS23, RNA in situ) PMID:21267068
- Cdh20: (TS22, RNA in situ) PMID:14681479
- Arhgap5: (TS22, RNA in situ) PMID:14681479; (TS22, RNA in situ) PMID:17953485
- Nf1: (TS28, RT-PCR)
- Bloc1s2: (TS28, knock-in reporter) PMID:24194600
- Vamp8: (TS28, knock-in reporter) PMID:24194600
- Crhr2: (TS28, RT-PCR) PMID:15514029
- Pld1: (TS22, RNA in situ) PMID:14681479
- Vps13c: (TS28, knock-in reporter) PMID:24194600
- Gdi2: (TS22, RNA in situ) PMID:14681479
- Ubr4: (TS22, RNA in situ) PMID:14681479
- Crabp2 (cellular retinoic acid binding protein II): (TS23, RNA in situ) PMID:21267068
- Slc44a1: (TS23, RNA in situ) PMID:21267068
- Slc50a1: (TS28, knock-in reporter) PMID:24194600
- Mtcp1: (TS28, RT-PCR)
- Deup1: (TS28, knock-in reporter) PMID:24194600
- Efemp1: (TS28, knock-in reporter) PMID:24194600
- Zfp830: (TS28, knock-in reporter) PMID:24194600
- Kras: (TS28, RT-PCR)
- Ldha: (TS22, RNA in situ) PMID:14681479
- Kcnh5 (potassium voltage-gated channel, subfamily H (eag-related), member 5): (TS28, RT-PCR)
- Ece2: (TS28, northern) PMID:10811845
- Akap11: (TS28, knock-in reporter) PMID:24194600
- Ghitm: (TS22, RNA in situ) PMID:14681479; (TS28, northern) PMID:16412389
- Ctnnb1: (TS22, RNA in situ) PMID:14681479; (TS23, RNA in situ) PMID:21267068; 1 more
- Polr1g: (TS28, knock-in reporter) PMID:24194600
- Pde4dip (phosphodiesterase 4D interacting protein (myomegalin)): (TS28, knock-in reporter) PMID:24194600; (TS22, RNA in situ) PMID:14681479
- Plxna3: (TS22, RNA in situ) PMID:14681479
- Gfpt1: (TS28, knock-in reporter) PMID:24194600
- S1pr3: (TS20, RNA in situ) PMID:18924241
- Inpp5e: (TS28, knock-in reporter) PMID:24194600
- Marveld2: (TS28, knock-in reporter) PMID:24194600; (TS23, RNA in situ) PMID:21267068
- Limch1 (LIM and calponin homology domains 1): (TS28, knock-in reporter) PMID:24194600
- Pitx1: (TS22, immunohistochemistry) PMID:18037398; (TS22, RNA in situ) PMID:14681479; 9 more
- Serf2: (TS28, knock-in reporter) PMID:24194600
- Adcy1: (TS22, RNA in situ) PMID:14681479
- Rad54b: (TS22, RNA in situ) PMID:14681479
- Pld3 (phospholipase D family member 3): (TS22, RNA in situ) PMID:14681479
- Htr5a: (TS28, RT-PCR)
- Eml2 (echinoderm microtubule associated protein like 2): (TS28, knock-in reporter) PMID:24194600
- Syt13 (synaptotagmin XIII): (TS22, RNA in situ) PMID:14681479
- Neurod1: (TS23, RNA in situ) PMID:21267068; (TS20, immunohistochemistry) PMID:18388149; 2 more
- H2-DMb1: (TS28, RT-PCR)
- Bbs4: (TS28, knock-in reporter) PMID:24194600
- Fstl1: (TS28, knock-in reporter) PMID:24194600
- Fzd5: (TS28, knock-in reporter) PMID:24194600
- Arhgef10: (TS28, knock-in reporter) PMID:24194600
- Slc26a2: (TS28, RT-PCR)
- Prss28: (TS27, RT-PCR) PMID:16384867
- Ddx5: (TS22, RNA in situ) PMID:14681479
- Nos3: (TS28, RT-PCR)
- Mrpl47: (TS28, knock-in reporter) PMID:24194600
- Men1: (TS28, RNA in situ) PMID:9824159
- Ahr: (TS21, RNA in situ) PMID:9545558
- Ckap4: (TS28, knock-in reporter) PMID:24194600
- Jup: (TS28, knock-in reporter) PMID:24194600; (TS28, RT-PCR)
- Rabl2: (TS28, knock-in reporter) PMID:24194600
- Acsl1: (TS22, RNA in situ) PMID:14681479
- Cd248: (TS28, knock-in reporter) PMID:24194600
- Prss12: (TS28, RT-PCR)
- Six6: (TS26, RT-PCR) PMID:25915183; (TS28, RT-PCR) PMID:25915183
- Ntan1: (TS28, RT-PCR); (TS22, RNA in situ) PMID:14681479
- Fzd1: (TS28, knock-in reporter); (TS20, RT-PCR) PMID:18351662; 2 more
- Itga2: (TS28, RT-PCR)
- Enox1: (TS28, knock-in reporter) PMID:24194600
- Ptpdc1: (TS28, knock-in reporter) PMID:24194600
- Hadh: (TS28, RT-PCR)
- Sdhc: (TS28, knock-in reporter) PMID:24194600; (TS22, RNA in situ) PMID:14681479; 1 more
- Tpcn1: (TS28, knock-in reporter) PMID:24194600
- Cd27: (TS28, RT-PCR)
- Atm: (TS22, RNA in situ) PMID:14681479
- Cdca5: (TS28, knock-in reporter) PMID:24194600
- Ap1m2: (TS23, RNA in situ) PMID:21267068
- Nat1: (TS28, knock-in reporter) PMID:24194600
- Pabpc6: (TS23, RNA in situ) PMID:21267068
- Phpt1: (TS28, knock-in reporter) PMID:24194600
- Cep126: (TS28, knock-in reporter) PMID:24194600
- Nt5c: (TS28, knock-in reporter) PMID:24194600
- D1Pas1: (TS28, knock-in reporter) PMID:24194600
- Sat1: (TS22, RNA in situ) PMID:14681479
- Dgkg: (TS22, RNA in situ) PMID:14681479
- Ptpn11: (TS28, RT-PCR)
- Adcyap1r1: (TS28, knock-in reporter) PMID:24194600
- Abcg4: (TS22, RNA in situ) PMID:14681479
- Mtf2: (TS22, RNA in situ) PMID:14681479
- Lamtor1: (TS28, knock-in reporter) PMID:24194600
- Fzd6: (TS20, RT-PCR) PMID:18351662; (TS22, RNA in situ) PMID:14681479; 3 more
- Lamb1: (TS20, immunohistochemistry) PMID:9603432; (TS22, immunohistochemistry) PMID:9603432; 4 more
- Mitf: (TS28, RT-PCR)
- Pygo2: (TS28, knock-in reporter) PMID:24194600
- Mbd6: (TS28, knock-in reporter) PMID:24194600
- Acvr1: (TS27, RNA in situ) PMID:16384867; (TS28, knock-in reporter) PMID:24194600
- Mir24-1: (TS24, RT-PCR) PMID:22844247; (TS21, RT-PCR) PMID:22844247; 4 more
- Pvalb: (TS22, RNA in situ) PMID:14681479; (TS28, RT-PCR)
- Chst3: (TS28, RT-PCR)
- Fh1: (TS22, RNA in situ) PMID:17626619; (TS22, RNA in situ) PMID:14681479
- Bbs10: (TS28, knock-in reporter) PMID:24194600
- Yars1: (TS22, RNA in situ) PMID:14681479
- Sstr2 (somatostatin receptor 2): (TS28, RT-PCR)
- Lcn10: (TS28, knock-in reporter) PMID:24194600
- Sipa1l1: (TS28, knock-in reporter) PMID:24194600
- Sox5: (TS22, RNA in situ) PMID:14681479
- Nmral1: (TS28, knock-in reporter) PMID:24194600
- Abcf2: (TS22, RNA in situ) PMID:14681479
- Birc5: (TS22, RNA in situ) PMID:14681479
- Arid1a: (TS22, RNA in situ) PMID:14681479
- Penk: (TS28, RT-PCR); (TS28, northern) PMID:8603595
- Jazf1: (TS28, knock-in reporter) PMID:24194600
- Tmod3: (TS22, RNA in situ) PMID:14681479
- Emc8: (TS28, knock-in reporter) PMID:24194600
- Atp6v0d1: (TS28, RT-PCR)
- Agpat1: (TS28, knock-in reporter) PMID:24194600
- Col18a1: (TS22, RNA in situ) PMID:14681479; (TS28, knock-in reporter) PMID:24194600
- Rapgef1: (TS28, knock-in reporter) PMID:24194600
- Wnt10a: (TS28, northern) PMID:8875992
- Ctps1: (TS22, RNA in situ) PMID:14681479
- Zfp580: (TS28, knock-in reporter) PMID:24194600
- Ncoa6: (TS22, RNA in situ) PMID:14681479
- Hes3: (TS22, RNA in situ) PMID:14681479
- Flot1: (TS22, RNA in situ) PMID:14681479
- Nos1: (TS22, RNA in situ) PMID:14681479; (TS28, RT-PCR)
- Sacm1l (SAC1 suppressor of actin mutations 1-like (yeast)): (TS28, knock-in reporter) PMID:24194600
- Phc3: (TS28, knock-in reporter) PMID:24194600
- Fhl2: (TS22, RNA in situ) PMID:10906474
- Ocln: (TS28, RT-PCR); (TS22, RNA in situ) PMID:14681479
- Drd1: (TS28, RT-PCR); (TS22, RNA in situ) PMID:14681479
- Ext2: (TS22, RNA in situ) PMID:14681479
- Dlk2: (TS24, immunohistochemistry) PMID:30888503
- B3gnt7: (TS28, knock-in reporter) PMID:24194600
- Pde1c: (TS28, RT-PCR); (TS22, RNA in situ) PMID:17953485; 1 more
- Gria2: (TS28, RT-PCR)
- Adora1: (TS28, RT-PCR); (TS28, knock-in reporter) PMID:24194600
- Tmeff1: (TS22, RNA in situ) PMID:14681479
- Rab23: (TS28, knock-in reporter) PMID:24194600
- Ctsj: (TS28, RT-PCR) PMID:24391757
- Rara: (TS22, RNA in situ) PMID:14681479; (TS28, RT-PCR); 1 more
- Galr1: (TS28, RT-PCR)
- Macroh2a1: (TS22, RNA in situ) PMID:14681479
- Ptk2: (TS28, RT-PCR)
- Eda: (TS20, RNA in situ) PMID:10534613
- Gabrb2: (TS22, RNA in situ) PMID:17953485; (TS22, RNA in situ) PMID:14681479
- Ube2o: (TS28, knock-in reporter) PMID:24194600
- Ryr2: (TS28, knock-in reporter) PMID:24194600
- Arid3a: (TS28, knock-in reporter) PMID:24194600
- Med28: (TS28, knock-in reporter) PMID:24194600
- Kmt5c: (TS22, RNA in situ) PMID:14681479
- Celsr2 (cadherin, EGF LAG seven-pass G-type receptor 2): (TS28, RT-PCR)
- Hspa5: (TS28, RT-PCR)
- Ghrhr (growth hormone releasing hormone receptor): (TS28, northern) PMID:1334535; (TS25, RT-PCR) PMID:17392792; 2 more
- Mob2: (TS28, knock-in reporter) PMID:24194600
- Ctdspl2 (CTD small phosphatase like 2): (TS28, knock-in reporter) PMID:24194600
- Pdk3: (TS22, RNA in situ) PMID:14681479
- Prkca: (TS28, RT-PCR)
- Cdk1 (cyclin dependent kinase 1): (TS22, RNA in situ) PMID:14681479
- Bax: (TS28, RT-PCR)
- Ctsc: (TS28, RT-PCR)
- Tex2: (TS28, knock-in reporter) PMID:24194600
- Prdx2: (TS22, RNA in situ) PMID:14681479; (TS28, RT-PCR)
- Acaa2 (acetyl-CoA acyltransferase 2): (TS22, RNA in situ) PMID:14681479
- Gpr156: (TS28, knock-in reporter) PMID:24194600
- Lmbr1: (TS28, RT-PCR)
- Eva1c: (TS22, RNA in situ) PMID:14681479
- Itgb4: (TS28, RT-PCR)
- Rev3l: (TS28, knock-in reporter) PMID:24194600
- Ywhaq: (TS28, RT-PCR)
- Oprl1 (opioid receptor-like 1): (TS28, RT-PCR)
- Anxa5: (TS28, RT-PCR)
- Smoc2: (TS28, knock-in reporter) PMID:24194600
- Faf1: (TS28, RT-PCR)
- Csrp1: (TS22, RNA in situ) PMID:14681479
- Itgb2: (TS28, RT-PCR)
- Erg: (TS22, RNA in situ) PMID:14681479
- Tlk1: (TS28, knock-in reporter) PMID:24194600
- Prdm4: (TS28, knock-in reporter) PMID:24194600
- Lmo1: (TS22, RNA in situ) PMID:14681479
- Trappc2: (TS28, knock-in reporter) PMID:24194600
- Lypla1: (TS28, knock-in reporter) PMID:24194600
- Htr1a: (TS28, RT-PCR)
- Gstz1: (TS22, RNA in situ) PMID:14681479; (TS28, knock-in reporter) PMID:24194600
- Pon3: (TS28, RT-PCR)
- Arid1b (AT-rich interaction domain 1B): (TS22, RNA in situ) PMID:14681479
- Cpd: (TS22, RNA in situ) PMID:14681479
- Mepce: (TS28, knock-in reporter) PMID:24194600
- Grhl2 (grainyhead like transcription factor 2): (TS20, immunohistochemistry) PMID:27564454; (TS27, RT-PCR) PMID:27564454; 5 more
- Bub1b: (TS22, RNA in situ) PMID:14681479
- Ywhag: (TS22, RNA in situ) PMID:14681479
- Lama5: (TS23, RNA in situ) PMID:21267068
- Snx18 (sorting nexin 18): (TS28, knock-in reporter) PMID:24194600
- Cldn4: (TS23, RNA in situ) PMID:21267068
- Dll1: (TS20, RNA in situ) PMID:14732396; (TS22, RNA in situ) PMID:14681479
- Nnat: (TS22, RNA in situ) PMID:8934515; (TS23, RNA in situ) PMID:8934515
- Htr1f: (TS28, RT-PCR); (TS28, knock-in reporter) PMID:24194600
- Inha: (TS22, RNA in situ) PMID:16384867; (TS27, RNA in situ) PMID:16384867
- Srpk1: (TS22, RNA in situ) PMID:14681479
- Prr15: (TS23, RNA in situ) PMID:21267068; (TS23, RNA in situ) PMID:12768423
- Jam3: (TS28, knock-in reporter) PMID:24194600
- Pmpcb (peptidase (mitochondrial processing) beta): (TS28, knock-in reporter) PMID:24194600
- Mupc: (TS22, RNA in situ) PMID:14681479
- Coxfa4: (TS22, RNA in situ) PMID:14681479
- Syne2: (TS22, RNA in situ) PMID:14681479
- Plpp1: (TS22, RNA in situ) PMID:14681479
- Eps8l1: (TS28, knock-in reporter) PMID:24194600
- Dvl2: (TS28, RT-PCR)
- G3bp1: (TS22, RNA in situ) PMID:14681479; (TS28, knock-in reporter) PMID:24194600
- Fgf7 (fibroblast growth factor 7): (TS24, RNA in situ) PMID:7655084; (TS22, RNA in situ) PMID:7655084
- Mcl1: (TS28, RT-PCR)
- Polr1a: (TS28, knock-in reporter) PMID:24194600
- Sox4: (TS28, RT-PCR)
- Lta4h: (TS22, RNA in situ) PMID:14681479
- Mnat1: (TS28, RT-PCR)
- Spcs2: (TS22, RNA in situ) PMID:14681479
- Suclg1: (TS22, RNA in situ) PMID:17626619; (TS22, RNA in situ) PMID:14681479
- Laptm5: (TS28, RT-PCR)
- Tmco6: (TS28, knock-in reporter) PMID:24194600
- Stat5b: (TS28, RT-PCR)
- Ccndbp1: (TS28, RT-PCR)
- Ifngr2: (TS22, RNA in situ) PMID:14681479
- Sumo1: (TS28, knock-in reporter) PMID:24194600
- Apoe: (TS28, RT-PCR)
- Il13ra1: (TS23, RNA in situ) PMID:21267068
- Pdss2: (TS28, knock-in reporter) PMID:24194600
- Junb: (TS25, RT-PCR) PMID:17392792; (TS28, knock-in reporter) PMID:24194600
- Nphp1: (TS28, knock-in reporter) PMID:24194600
- B3gnt2: (TS28, RT-PCR)
- Grm3: (TS28, RT-PCR)
- Med14: (TS22, RNA in situ) PMID:14681479
- Igf2: (TS22, RNA in situ) PMID:14681479; (TS22, RNA in situ) PMID:11944940; 1 more
- Erbb2: (TS28, RT-PCR)
- Tfeb: (TS28, knock-in reporter) PMID:24194600
- Gch1 (GTP cyclohydrolase 1): (TS22, RNA in situ) PMID:14681479
- Farsb: (TS22, RNA in situ) PMID:14681479
- Galnt7: (TS22, RNA in situ) PMID:14681479
- Ywhaz: (TS28, RT-PCR)
- Usp3: (TS28, knock-in reporter) PMID:24194600
- Nxpe2: (TS23, RNA in situ) PMID:21267068
- Pde9a (phosphodiesterase 9A): (TS22, RNA in situ) PMID:14681479
- Ric8b: (TS28, knock-in reporter) PMID:24194600
- Impa1: (TS22, RNA in situ) PMID:14681479
- Sema3a: (TS22, RNA in situ) PMID:14681479
- Pfkm: (TS22, RNA in situ) PMID:17626619
- H3f3b: (TS28, knock-in reporter) PMID:24194600
- Zbtb5 (zinc finger and BTB domain containing 5): (TS28, knock-in reporter) PMID:24194600
- Wif1: (TS22, RT-PCR) PMID:18351662; (TS20, RT-PCR) PMID:18351662; 3 more
- Nol4l: (TS28, knock-in reporter) PMID:24194600
- Gpx3: (TS28, knock-in reporter) PMID:24194600
- Pi4k2a: (TS22, RNA in situ) PMID:14681479
- Acsf2: (TS28, knock-in reporter) PMID:24194600
- Dhfr: (TS22, RNA in situ) PMID:14681479
- Impdh2: (TS22, RNA in situ) PMID:14681479
- Hsf1: (TS28, knock-in reporter) PMID:24194600
- Cdh1: (TS28, RT-PCR); (TS22, RNA in situ) PMID:14681479; 1 more
- Hesx1: (TS22, RT-PCR) PMID:15661635; (TS20, RNA in situ) PMID:8565852; 6 more
- Cd8b1: (TS28, RT-PCR)
- Nr5a1: (TS25, RT-PCR) PMID:17392792; (TS28, RT-PCR) PMID:16920405; 6 more
- Fgd1: (TS28, RT-PCR)
- Slc22a17: (TS22, RNA in situ) PMID:14681479
- Fgf1: (TS22, RNA in situ) PMID:14681479
- Grcc10: (TS28, knock-in reporter) PMID:24194600
- Adora2b: (TS28, RT-PCR)
- Arpc5l: (TS28, knock-in reporter) PMID:24194600
- Mrpl18: (TS28, knock-in reporter) PMID:24194600
- Pcdh9: (TS28, knock-in reporter) PMID:24194600; (TS22, RNA in situ) PMID:14681479
- Lpl: (TS22, RNA in situ) PMID:14681479
- Pcdh19: (TS20, RNA in situ) PMID:16682261; (TS23, RNA in situ) PMID:16682261
- Idh2 (isocitrate dehydrogenase 2 (NADP+), mitochondrial): (TS22, RNA in situ) PMID:14681479; (TS22, RNA in situ) PMID:17626619; 1 more
- Pon2: (TS28, RT-PCR); (TS28, knock-in reporter) PMID:24194600
- Stk25: (TS22, RNA in situ) PMID:14681479
- Dcn: (TS24, RNA in situ) PMID:7961765
- Pde4d: (TS22, RNA in situ) PMID:14681479
- En2: (TS28, RT-PCR); (TS23, immunohistochemistry) PMID:1680044
- Ptpru: (TS28, knock-in reporter) PMID:24194600; (TS22, RNA in situ) PMID:14681479
- Gpd2: (TS22, RNA in situ) PMID:14681479
- Ctdspl: (TS28, knock-in reporter) PMID:24194600
- Cxcr2: (TS21, immunohistochemistry) PMID:11444905
- Ubxn7: (TS28, knock-in reporter) PMID:24194600
- Gper1: (TS25, RT-PCR) PMID:17392792
- Cdkn1a: (TS28, RT-PCR) PMID:22154697; (TS24, immunohistochemistry) PMID:22154697; 2 more
- Mapk3: (TS22, RNA in situ) PMID:14681479; (TS28, RT-PCR)
- Twf1: (TS22, RNA in situ) PMID:14681479
- Frzb: (TS28, RT-PCR)
- Kcnma1: (TS28, RT-PCR); (TS28, RT-PCR) PMID:16081418
- Rgs5: (TS28, RT-PCR); (TS28, knock-in reporter)
- Lsm1: (TS28, knock-in reporter) PMID:24194600
- Chaf1b: (TS22, RNA in situ) PMID:14681479
- Eci2: (TS22, RNA in situ) PMID:14681479
- Ikzf3: (TS28, knock-in reporter) PMID:24194600
- Nop10: (TS28, knock-in reporter) PMID:24194600
- Pnp: (TS22, RNA in situ) PMID:14681479
- Tcf7l2: (TS22, RT-PCR) PMID:11845287; (TS22, RNA in situ) PMID:17953485; 3 more
- Mtmr2: (TS28, RT-PCR)
- Strn3: (TS28, knock-in reporter) PMID:24194600
- Aldoa: (TS22, RNA in situ) PMID:14681479; (TS22, RNA in situ) PMID:17626619
- Rln1: (TS28, knock-in reporter) PMID:24194600
- Lhx3: (TS25, RNA in situ) PMID:7811383; (TS28, RT-PCR) PMID:7626792; 17 more
- Edn1: (TS28, RT-PCR)
- Ca2: (TS22, RNA in situ) PMID:14681479
- Pigh: (TS28, knock-in reporter) PMID:24194600
- Zfyve21: (TS28, knock-in reporter) PMID:24194600
- Rian: (TS23, RNA in situ) PMID:21855964
- Cmklr2 (chemerin chemokine-like receptor 2): (TS28, RT-PCR) PMID:24589776
- Ddx3x: (TS22, RNA in situ) PMID:14681479; (TS28, RT-PCR)
- D16Ertd472e: (TS22, RNA in situ) PMID:14681479
- Akt1: (TS28, RT-PCR)
- Ccne1: (TS24, RT-PCR) PMID:22154697; (TS28, RT-PCR) PMID:22154697; 1 more
- Ptn: (TS28, RT-PCR)
- Neo1: (TS22, RNA in situ) PMID:14681479
- Acox1: (TS22, RNA in situ) PMID:14681479
- Nr3c1: (TS28, RT-PCR) PMID:30698747
- Atp5pf: (TS22, RNA in situ) PMID:14681479
- Ak2: (TS22, RNA in situ) PMID:14681479; (TS28, RT-PCR)
- Slc9a6: (TS28, RT-PCR)
- Satb1: (TS22, RNA in situ) PMID:14681479; (TS28, knock-in reporter) PMID:24194600
